# ZNF79 (zinc finger protein 79)

Organism: Homo sapiens
Source: ChEA3, GTEx co-expression library
Content: the 300 genes whose expression follows the factor's most closely across GTEx samples

Co-expressed genes (300):
SLC7A6OS KBTBD4 ZNF526 TTI2 NME6 ALKBH1 TNPO3 GNL3L TYW2 PRPF18 CLP1 DDX28 RAMAC MAD2L1BP CRNKL1 ZC3H10 TMEM186 ZNF557 CYREN LSM12 RPUSD2 CSTF1 PTCD1 CENPBD1P BCDIN3D
ZNF619 MED18 PRMT5 ZNF805 BRF2 C18orf21 BLOC1S4 UFSP1 LLPH SMCR8 THAP1 SMG8 ZNF778 ABRAXAS2 TFIP11 USP10 TIGAR TIRAP MRM2 INTS12 WDCP NUBP1 IGF2R TIPRL MED6
RPAP3 ZNF490 GTF2H2C MED1 PARS2 GET4 MEMO1 LACTB ZSCAN21 ZNF155 MRPL44 TWNK NKAP MOCS3 NAIF1 ZNF264 ZNF408 BCL2L12 GTF2E1 SPTY2D1 ZNF669 RIOK2 HPS6 USP39 HGH1
THTPA WRAP53 GMEB1 UBIAD1 SMG1P5 TIMM29 TRMT6 KTI12 MCPH1 PUS3 CDC26 INTS5 CCDC71 COA7 GEMIN7 BYSL YARS2 CPSF2 PIGBOS1 GPATCH3 TGS1 ISY1 MMADHC PCBP1 ZBTB6
NRDE2 RNASEH1 PYROXD1 RBBP5 ZSWIM1 MFAP1 EXO5 TTI1 RBM15 NUP37 LENG1 MYNN METTL13 SPRTN KLHL27 MRPL9 DDX59 TMEM185B ZBTB24 BECN1 TMLHE NOP9 SHLD1 NOP14 METTL2A
C8orf76 VRK2 ZNF383 ZNF407 BACC1 ENTPD1-AS1 ATF1 EFTUD2 VPS26C TAF12 ZNF485 FASTKD3 LCMT2 MTFMT PGBD4 MRM3 UTP14A MED20 GCC1 FADD ASB7 PHF5A PLAA ZC3HC1 TSR1
SMG1P6 DNTTIP1 CLPP SAAL1 TBCC SLC15A4 SNRNP40 ZNF324B ZBTB2 ZNF597 CHMP6 UFD1 EIF3C PDCD2L TFB1M POLR1H NEU3 ZNF143 EEF2KMT NFATC3 GPN1 NUFIP1 TTC9C SMAP1 UBL7-DT
TCEANC2 PUDP PRPF4 SLC30A6 CEBPZ CCDC32 ALG11 TMEM11 RPF1 EXOSC3 POP4 TRIAP1 KARS1 PATL1 GPANK1 TRMT10C TMEM60 ZMAT5 ZCCHC4 TIGD5 SDHAF2 PRCC SHQ1 SPPL2A CCDC134
CBLL1 AIMP2 NOL10 TOX4 ABT1 MRPL36 CDV3 ADSL SRRD WAPL FBXO22 SNW1 AP4E1 HAT1 NHEJ1 WDR74 NSUN5 HTRA2 YME1L1 QNG1 AFG2B ZNF236-DT CDKAL1 SRFBP1 UQCC4
PSMC1 MED11 PTRH2 MED31 RRS1 RRP36 CHAMP1 NIPA2 METTL25 COMMD5 POLR1B TRIM32 TADA2B NSMCE2 LINC00910 NOL11 FASTKD2 EMC8 WDR3 NR2C2 PDF DHX37 METTL18 MRPL58 ZBTB3
BLOC1S5 SWSAP1 SNAP29 CIAO1 ZNF438 KLHL8 RSL1D1 KPNA1 ZSWIM3 TFB2M SERPINE3 THRAP3 CHTF8 EIF1AD APBA3 HAUS8 MRPS18C TP53RK WDR89 DPH5 ZNF416 TANGO6 ZNF35 PSMD13 HAPSTR1
NAA60 ZNF45 APOOL C6orf47 VMA12 PCGF1 HEXIM2 ZNF668 PINX1 POLH MAP2K6 VTI1A WDR4 FASTKD5 EFL1 TRMT61B GEMIN6 TMEM69 VCPIP1 TTF1 MAIP1 ABCF2 SCYL3 GTPBP4 THG1L
